TEF (Homo sapiens): relations recorded in MSigDB transcription factor motif sets

TEF controls expression of ABCB7; AIFM1; ALDOB; ALG13; AMD1; ANKRD40; AP1G2; ARG2; ARHGDIB; ARNT; ARPP21; ARRDC3; ASB7; ASIC2; ATP13A4; ATP2A3; ATXN1; BNC2; BOC; BRINP3; BUB3; C12orf57; C19orf73; C1orf116; C1orf122.
TEF controls expression of C8orf82; CACNA1D; CADM1; CADM2; CAST; CBX6; CCDC14; CCDC85B; CCND1; CDAN1; CDC42EP3; CDH20; CDYL; CELF2; CHMP1B; CHST7; CNTN6; COL13A1; COX7B2; CRB1; CREB5; CRIM1; CRYGD; CSNK1E; CTCF.
TEF controls expression of CXCR4; CYP26C1; CYSLTR1; DDX17; DGKI; DHX32; DLX5; DNAJC10; DOCK4; DPP10; DPYSL2; DSCAML1; EBF2; EGR2; EMX2; EN2; ENPEP; ERF; ESM1; ETV5; EYA1; FGF12; FGF7; FGF9; FNBP1.
TEF controls expression of FOXP1; FRY; GARRE1; GBX2; GET4; GPC4; GPR153; GPRC5B; GRHL1; GRM5; GSX1; HCAR2; HCAR3; HEXIM1; HEY1; HIVEP2; HIVEP3; HMCN1; HOXA11; HOXB2; HOXB8; HOXC11; HOXC4; HOXC6; HOXD10.
TEF controls expression of HOXD12; HPCAL4; HTN1; IGF1; IGF1R; IKZF2; IL20; IP6K2; ITGA1; ITGBL1; KAT6B; KCNJ16; KCNS3; KLF12; KMT2E; KRT10; KRT26; KRT77; KTN1; LAMP5; LARP7; LENG9; LGI1; LMO7; LOX.
TEF controls expression of LRMDA; LRP5; LUC7L3; MAB21L2; MAL2; MAP2; MIA2; MINK1; MRFAP1; MRPS18B; MS4A5; MSL3; MYO15A; NCDN; NDFIP1; NDP; NDST1; NEDD4; NEO1; NFIX; NIN; NKX2-1; NPTX2; NPVF; NRP1.
TEF controls expression of NTF3; NTS; OLFML3; OSER1; OTX1; PABIR1; PAG1; PAK1IP1; PAX6; PAX8; PBX1; PCBP1; PCDH11X; PCDH11Y; PCF11; PCLAF; PDE4B; PDLIM3; PDRG1; PELI2; PELO; PHOX2B; PLN; PPFIA3; PPP1R10.
TEF controls expression of PPP2R2B; PRICKLE2; PRKACB; PRKAG1; PRMT3; PRMT8; PRPS1L1; PSMD3; PTF1A; PTTG2; PUM2; PURA; RAB5B; RAB6C; RALGPS2; RB1CC1; RGS3; RHOQ; RIMS1; RIPK4; ROBO1; RSPO2; S100PBP; SALL2; SALL3.
TEF controls expression of SCN2A; SCNN1G; SKIDA1; SLC20A1; SLC25A17; SLC35C2; SLC39A12; SLCO3A1; SLITRK2; SOBP; SOX4; SPAG9; SPMIP6; SPRED1; SPRY2; ST8SIA1; SUMO4; SUN5; SYNRG; SYT6; TAF10; TBCC; TFAP2B; TFDP2; TLE3.
TEF controls expression of TLE4; TMCC1; TNR; TOB1; TRERF1; TRIM8; TSGA13; TSSK3; TTN; TWIST1; UBAP2L; UBE2H; UBE2S; UNC13D; VIS1; WIPI1; YIPF4; YRDC; ZBTB9; ZEB2; ZFHX3; ZFP42; ZFYVE27; ZIC2; ZNF277.
TEF controls expression of ZNF407; ZNF410; ZNF423; ZNF485.
TEF has its expression controlled by ARNT; ESR1; ESRRA; HIF1A; HNF1A; HNF4A; LEF1; MAX; MEF2A; MYC; MYCN; MYOD1; NR3C1; POU3F2; PPARA [PMID 19710929]; REPIN1; SP1; TBP; TCF3; ZEB1.